# Phage-2 iModulon

Organism: Vibrio natriegens ATCC 14048
Source: iModulonDB, dataset precise104
Method: independent component analysis of an RNA expression compendium
Expression variance explained: 0.88%

Member genes:
- PN96_RS04475: hypothetical protein
- PN96_RS04510: phage portal protein
- PN96_RS04515: phage major capsid protein [Function unknown]
- PN96_RS04410: hypothetical protein
- PN96_RS04350: hypothetical protein
- PN96_RS04355: hypothetical protein
- PN96_RS04360: hypothetical protein
- PN96_RS04365: hypothetical protein
- PN96_RS04370: DUF2303 family protein [Function unknown]
- PN96_RS04375: hypothetical protein
- PN96_RS04400: hypothetical protein
- PN96_RS04405: phage regulatory CII family protein
- PN96_RS04420: hypothetical protein
- PN96_RS04425: hypothetical protein [Transcription]
- PN96_RS04470: hypothetical protein
- PN96_RS04480: hypothetical protein [Cell wall/membrane/envelope biogenesis]
- PN96_RS04485: hypothetical protein
- PN96_RS04490: hypothetical protein
- PN96_RS04495: terminase small subunit [Replication, recombination and repair]
- PN96_RS04500: phage terminase large subunit family protein [Function unknown]
- PN96_RS24150: hypothetical protein
- PN96_RS04520: hypothetical protein
- PN96_RS04525: hypothetical protein [Function unknown]
- PN96_RS04530: tail fiber protein [Cell motility]
- PN96_RS04535: hypothetical protein [Function unknown]
- PN96_RS04540: hypothetical protein
- PN96_RS04550: phage tail length tape measure family protein [Cell cycle control, cell division, chromosome partitioning]
- PN96_RS04555: hypothetical protein
- PN96_RS04560: DUF2163 domain-containing protein
- PN96_RS04565: hypothetical protein
- PN96_RS04570: hypothetical protein
- PN96_RS04575: hypothetical protein

Function: Phage
Category: Phage
